Organism: Macaca mulatta
Source: Gene Ontology annotations
Aspect: molecular function
Evidence codes: IBA biological aspect of ancestor; IEA electronic annotation

Genes annotated directly: enables, IEA; IBA (5):
- CAPN1 (calpain 1)
- CAPN12 (calpain 12)
- CAPN2 (calpain 2)
- CAPN3 (calpain 3)
- CAPN5 (calpain 5)

Genes annotated directly: enables, IEA (7):
- A0A1D5R5G3
- ADGB (androglobin)
- CAPN11 (calpain 11)
- CAPN6 (calpain 6)
- CAPN7 (calpain 7)
- CAPNS1 (calpain small subunit 1)
- TMEM63B (transmembrane protein 63B)

Genes annotated directly: enables, IBA; IEA (6):
- CAPN10 (calpain 10)
- CAPN13 (calpain 13)
- CAPN14 (calpain 14)
- CAPN15 (calpain 15)
- CAPN8 (calpain 8)
- CAPN9 (calpain 9)

Shown not to apply (1):
- CAPN6 : enables, IBA

GO term: calcium-dependent cysteine-type endopeptidase activity
Catalysis of the hydrolysis of nonterminal peptide bonds in a polypeptide chain by a mechanism using a cysteine residue at the enzyme active center, and requiring the presence of calcium.
Identifier: GO:0004198
Parent terms: is a cysteine-type endopeptidase activity
